GO term: diacylglycerol binding
Species: Canis lupus familiaris
Database: Gene Ontology annotations
Description: Binding to a diacylglycerol, a diester of glycerol and two fatty acids.
Identifier: GO:0019992
Parent terms: is a lipid binding
Aspect: molecular function
Evidence codes: IEA electronic annotation

Genes annotated directly: enables, IEA (65):
A0A8I3PVL9, AKAP13, ARAF, ARHGAP29, ARHGAP45, ARHGEF2, ARHGEF28, BRAF, CDC42BPA, CDC42BPB, CDC42BPG, CHN1, CHN2, CIT, DEF8, DGKA, DGKB, DGKD, DGKE, DGKG, DGKH, DGKK, DGKQ, FITM1, GMIP,
KSR1, KSR2, LOC484191, MYO9A, MYO9B, NSMCE1, PDZD8, PRKCA, PRKCB, PRKCD, PRKCE, PRKCG, PRKCH, PRKCI, PRKCQ, PRKCZ, PRKD1, PRKD2, PRKD3, RACGAP1, RAF1, RASGRP1, RASGRP2, RASGRP3, RASGRP4,
RASSF1, RASSF5, ROCK1, ROCK2, STAC, STAC2, TNS1, TNS2, TRPC2, UNC13A, UNC13B, UNC13C, VAV1, VAV2, VAV3
